Organism: Homo sapiens
Source: Human Phenotype Ontology gene annotations

Genes with this phenotype in their diseases (8):
- TRPV6 (transient receptor potential cation channel subfamily V member 6): Autosomal dominant hereditary chronic pancreatitis (ORPHA:676, occasional)
- CASR (calcium sensing receptor): Autosomal dominant hereditary chronic pancreatitis (ORPHA:676, occasional)
- PRSS1 (serine protease 1): Autosomal dominant hereditary chronic pancreatitis (ORPHA:676, occasional); hereditary chronic pancreatitis (OMIM:167800)
- SPINK1 (serine peptidase inhibitor Kazal type 1): Tropical pancreatitis (ORPHA:103918, very frequent); Tropical Calcific Pancreatitis (OMIM:608189, 20/20); hereditary chronic pancreatitis (OMIM:167800)
- CTRC (chymotrypsin C): Tropical pancreatitis (ORPHA:103918, very frequent); Autosomal dominant hereditary chronic pancreatitis (ORPHA:676, occasional); hereditary chronic pancreatitis (OMIM:167800)
- CFTR (CF transmembrane conductance regulator): hereditary chronic pancreatitis (OMIM:167800)
- CPA1 (carboxypeptidase A1): Autosomal dominant hereditary chronic pancreatitis (ORPHA:676, occasional)
- PRSS2 (serine protease 2): Autosomal dominant hereditary chronic pancreatitis (ORPHA:676, occasional); hereditary chronic pancreatitis (OMIM:167800)

Phenotype: Pancreatic calcification
The presence of abnormal calcium deposition lesions in the pancreas.
Identifier: HP:0005213
Synonyms: Pancreatic calcifications
Parent terms: is a Ectopic calcification; is a Abnormal pancreas morphology
